Synaptic term: neurotransmitter reuptake
Species: Homo sapiens
Database: SynGO
GO term: GO:0098810

Annotated genes (5):
- SLC6A2 (solute carrier family 6 member 2): PMID 10769386 (intacttissue, generic, tmmtransport, voltammetry, knockout)
- SLC6A5 (solute carrier family 6 member 5): PMID 23486948 (intacttissue, patchclamp, antagonist)
- SLC6A4 (solute carrier family 6 member 4): PMID 9037532 (nonneuron, tmmtransport, overexpression)
- SLC6A1 (solute carrier family 6 member 1): PMID 12815026 (intacttissue, patchclamp, tmmtransport, knockout); PMID 1975955 (nonneuron, tmmtransport, overexpression)
- SLC1A2 (solute carrier family 1 member 2): PMID 25834045 (intacttissue, tmmtransport, knockout)
